# mitochondrial intermembrane space chaperone complex

Organism: Homo sapiens
Source: Gene Ontology annotations
Aspect: cellular component
Evidence codes: IBA biological aspect of ancestor; IDA direct assay; IEA electronic annotation; IPI physical interaction; TAS traceable author statement

mitochondrial protein-containing complex localised in the mitochondrial inner membrane space that chaperones proteins to the TIM22 complex for insertion into the mitochondrial inner membrane.

Genes annotated directly (6):
- TIMM8B (translocase of inner mitochondrial membrane 8 homolog B): part of, TAS PMID:10552927; IEA
- TIMM13 (translocase of inner mitochondrial membrane 13): part of, TAS PMID:10552927; IPI with TIMM8A PMID:11875042; IPI PMID:11956200; IBA; 1 more
- TIMM10 (translocase of inner mitochondrial membrane 10): part of, IDA PMID:14726512; IPI PMID:14726512; IPI PMID:16387659; IEA
- TIMM9 (translocase of inner mitochondrial membrane 9): part of, TAS PMID:10552927; IDA PMID:14726512; IPI PMID:14726512; IPI PMID:16387659; 2 more
- TIMM8A (translocase of inner mitochondrial membrane 8A): part of, IPI with TIMM13 PMID:11875042; IPI PMID:11956200; IEA
- TIMM10B (translocase of inner mitochondrial membrane 10B): part of, IDA PMID:14726512; IPI PMID:14726512; IBA; IEA

Identifier: GO:0042719
Synonyms: small TIM complex
Parent terms: is a mitochondrial protein-containing complex; part of mitochondrial intermembrane space
